regulation of chaperone-mediated autophagy
Danio rerio, Gene Ontology annotations

Any process that modulates the frequency, rate or extent of chaperone-mediated autophagy.

Identifier: GO:1904714
Parent terms: is a regulation of autophagy; is a regulation of protein catabolic process
Regulates: regulates chaperone-mediated autophagy
Aspect: biological process
Evidence codes: IBA biological aspect of ancestor

Genes annotated directly (1):
- gfap (glial fibrillary acidic protein): involved in, IBA
